Organism: Drosophila melanogaster
Source: Alliance of Genome Resources disease annotations
Evidence codes: IEA electronic annotation

Associated genes (1):
- Dysb (Dysbindin): implicated via orthology, IEA based on DTNBP1 (Hsa), Dtnbp1 (Mmu)

Disease: Hermansky-Pudlak syndrome 7
A Hermansky-Pudlak syndrome that has material basis in homozygous mutation in the DTNBP1 gene on chromosome 6p22.3.
Identifier: DOID:0060545
Synonyms: DTNBP1-RELATED CONDITION; HPS7
Parent terms: is a Hermansky-Pudlak syndrome
